regulation of gastrulation (GO:0010470)
Danio rerio, FishEnrichr library GO Biological Process 2018

Set type: genes annotated to a Gene Ontology biological process

Genes (13):
- disc1 (DISC1 scaffold protein)
- flot2a (flotillin 2a)
- gdf3 (growth differentiation factor 3)
- klf2a (KLF transcription factor 2a)
- klf2b (KLF transcription factor 2b)
- lhx1a (LIM homeobox 1a)
- osr1 (odd-skipped related transcription factor 1)
- pigp (phosphatidylinositol glycan anchor biosynthesis, class P)
- rack1 (receptor for activated C kinase 1)
- tenm4 (teneurin transmembrane protein 4)
- zdhhc13 (zDHHC palmitoyltransferase 13)
- zeb1a (zinc finger E-box binding homeobox 1a)
- zeb1b (zinc finger E-box binding homeobox 1b)
